# ZIM3 (zinc finger imprinted 3)

Organism: Homo sapiens
Source: ChEA3 tissue library, brain
Content: genes co-expressed with the factor in samples of this tissue

Co-expressed genes (300):
DUX4L34, MARCKSL1P2, SACK1F, PTGIR, TRIM73, GALR1, GGT6, TCF23, ZNF662, SLC15A1, RP5-1000K24.2, CRX, SEC14L6, MZB1, PCDHB1, PLIN5, BEND2, CASP14, SLC25A45, S100A7A, ZNF556, TNIP3, CASP10, TMEM105, RP11-286N22.8,
TMSB15A, EEF1A1P14, SKIDA1, IKZF3, TNFRSF9, C5AR2, CD300LG, TRIM72, SH2D3A, NANOG, ITK, EFCAB3, AC131263.1, BCL10, HCAR1, AC073065.3, CIROZ, CABP4, OLA1P3, FER1L4, SPN, RP11-229P13.2, PIGR, CTCFL, TMEM236,
AMD1P4, MS4A10, XKR9, EEF1A1P13, SOX11, PDE6A, RNF125, FFAR2, TSLIG3C, AFMID, KIR3DX1, EEF1A1P6, TLCD2, ZNF738, KLRK1, RBM41, F2RL3, XPNPEP3, CA6, SCIN, DPH5, PLA2G2D, POU2F3, CNKSR3, KCP,
PTPN7, NCMAP, ACKR2, FUT1, IL12RB1, KCNA7, USHBP1, LILRA6, TRA2A, MTCO3P21, MIXL1, RP11-44F14.1, LRRC74B, RP11-781M16.1, PINLYP, SLC5A1, SHISAL2A, EI24P4, RP5-908D6.1, RP11-484L7.1, EXOSC8, LLNLF-18A12.1, CNOT9, IAH1, NMUR1,
RHOH, AICDA, RP11-307A17.2, LSM12, CEP152, RP1-34L19.1, HAMP, EEF1A1P9, PRLHR, PGBD4, PTBP2, CLN3, EEF1A1P11, EEF1A1P19, RP11-362F19.2, CFAP97D1, XKR5, PRORSD1P, NPFFR1, SLC9A4, TNFAIP8, CCL28, CTD-2521M24.4, ZNF630, NLRP12,
RP1-76C18.1, SLC51A, HMGB1P8, PAN3, FCRL2, ZNF891, MEFV, STMND1, PEAK3, AC109486.1, ARL17B, LILRA2, KCNMB2, RP11-339A7.1, TOGARAM2, MR1, ORC6, TSPAN10, MTHFD2P1, CA5A, RP11-278L15.6, ZNF793, FAM110D, EXOC3L4, LAIR1,
RP13-585F24.1, ADGRF1, RCSD1, TTC39C, RPL21P135, SKA1, CTC-359D24.3, SULT2A1, CEP41, GSDMA, SLAMF7, ZNF286A, PARD6B, ZNF843, GIPR, TMEM154, CLEC7A, OR8S1, CD300LD, HNRNPA1P12, PKD1L2, ZBTB8B, ZNF716, MRPS17P1, RHBG,
DSG3, RHEX, RP11-568K15.1, ATP6V0D2, MIR1915HG, RP11-15G8.1, KCNJ14, FCAR, HES2, ADH4, GPR65, CATIP, EEF1A1P22, C1orf56, HYPK, SLFN12L, STRN3, SLC47A1, H3P6, MRLN, CPSF3, LIX1, FAAP24, PDE11A, TRIM38,
RINL, MARVELD2, CEACAM1, FBXO48, LY9, MYO3B, MCOLN3, IZUMO1, CLEC4M, GLTPP1, CKS2, RP11-503N18.5, EYS, NUDT19, RP11-820K3.3, TNFSF14, PNLIPRP1, CYP1A2, RP11-24B13.2, AL365202.1, GSTT4, DBF4B, RP11-624J6.2, RNF223, PROSER3,
CTB-167G5.6, TMEM78, SARNP, MTPAP, TMPRSS12, SLC22A11, ZNF44, MTF2, OCLN, DAAM1, HERC2P8, TMEM40, RPL21, AC110926.4, RSU1P2, IGHVII-20-3, PSMB6, PRRG4, RDH16, EEF1A1P8, MRPL42, SPC24, TOR1AIP2, MLLT3, TRMT11,
UBE2Q2P2, ZNF785, ALG14, HERC2P5, HMGB1P39, SEC22A, RP11-613M5.2, ZNF430, SRFBP1, NCKAP1L, EEF1A1P7, ARID2, TMEM209, OTUD6A, CATSPERG, RP11-231P20.6, PCLAF, NMNAT1, SAG, NIBAN3, CNR2, RHD, RIPPLY3, TMEM68, KLHL33,
GSG1, C4orf36, CYP4F8, UGT2A1, GTF2IP13, RFTN1P1, LYL1, HELLS, RPL17P2, ETFBKMT, CAPZA1, ZKSCAN3, RDH13, ACTG1P9, MIS18BP1, GCSAML, RP11-570L14.1, CFL1P1, SIGLEC10, KCNK6, TRAPPC2, ANP32E, SRSF10, CCDC150, HAVCR2
